# ZNF473 human tf ARCHS4 coexpression

Organism: Homo sapiens
Source: Enrichr library ARCHS4 TFs Coexp
Set type: genes whose expression correlates most with the named gene across public RNA-seq samples
Resource: http://amp.pharm.mssm.edu/archs4

Genes (299):
ABCA13, AC004381.6, AC004987.9, ACSBG2, ACTL7A, ACTRT2, ADAD1, AKAP3, ALDH3B1, ALMS1, AMY1B, AMY1C, ANHX, ANKRD26P1, AP000620.1, APOBEC4, ASH2L, ATP1B3P1, BNIP3P10, BNIP3P24, BOD1L2, BPIFA3, BRDT, BRPF3, BUB1,
C10orf62, C11orf16, C11orf97, C14orf39, C16orf82, C18orf63, C1orf87, C20orf141, C3orf22, C7orf57, C9orf43, CABYR, CAPS, CAPSL, CBY1, CBY2, CCDC17, CCDC187, CCDC190, CCDC196, CCDC33, CCDC54, CCDC73, CCDC78, CCNB1,
CCNE1, CCNT1, CCT2, CCT3, CD164L2, CDC25C, CDHR3, CEP152, CFAP100, CFAP126, CFAP141, CFAP157, CFAP184, CFAP263, CFAP43, CFAP45, CFAP46, CFAP52, CFAP53, CFAP57, CFAP65, CFAP70, CFAP73, CFAP90, CFAP91,
CFL1P5, CIBAR2, CIMIP1, CLPB, CLXN, CNGA4, CPAP, CR392000.1, CRISP2, CROCC2, CST13P, CTAGE1, CTD-2008P7.6, CTD-2207L17.1, CUL4A, CYP2F1, CYP4B1, DAZL, DBIL5P, DCAF4L1, DCAF4L2, DCDC2B, DDI2, DDX10, DDX4,
DDX53, DLEC1, DMRTB1, DMRTC2, DNAAF1, DNAAF3, DNAAF8, DNAH10, DNAH12, DNAH2, DNAH3, DNAH5, DNAH9, DNAI1, DNAI2, DNAJB8, DRC1, DRC3, DRC7, DTHD1, DZIP1L, ECRG4, ERICH3, ETF1P1, FAM182B,
FAM187B, FAM216B, FAM81B, FHAD1, FKBP6, FNDC8, FOXJ1, FOXR1, FSCB, GARIN1B, GARIN3, GARIN5B, GARIN6, GAS2L2, GFM1, GIGYF2, GPR156, H1-7, HDGFL1, HENMT1, HMGA1P2, HMGB1P41, HNRNPA3P11, HOMER2P1, HOOK1,
HSF5, HSPA4L, INCA1, IQCF4P, KIF24, KIF2B, KLF11, KRT17P1, LDLRAD1, LRRC10B, LRRC23, LRRC46, LRRC56, LRRC71, MAEL, MAGEB2, MAJIN, MAP3K19, MAPK15, MARCHF10, MKRN2, MS4A8, MUSK, MYO1H, NAA11,
NEK2, NEK3, NGLY1, NSUN4, NWD1, ODAD1, ODAD2, ODF1, ODF2, PGK2, PHF7, PLEKHG7, PLEKHS1, PPP1R2C, PRM2, PRNT, PRR29, PRR30, PRSS58, PSMA8, RAD21L1, RAD51AP2, RBM46, RGS22, RNF17,
RNPS1, ROPN1L, RP1-95L4.4, RP11-104H15.12, RP11-1137G4.4, RP11-139K1.2, RP11-249L12.1, RP11-294C11.11, RP11-347H15.5, RP11-467J12.4, RP11-478C6.5, RP11-486O13.5, RP11-58A11.2, RP11-637O19.3, RP11-666O2.5, RP13-228J13.5, RP3-405J10.2, RP5-860F19.8, RPL19P14, RPL5P31, RSPH1, RSPH10B, RSPH4A, SAXO2, SAXO4,
SCGB1A1, SLC25A31, SLC44A4, SMCP, SMKR1, SNTN, SOX30, SPAG17, SPAG6, SPAM1, SPANXN2, SPATA18, SPATA22, SPATA3, SPATA31E1, SPATA31F1, SPATA31H1, SPEF1, SPEM1, SPEM2, SPMIP9, SPO11, SPZ1, SRRM5, ST6GALNAC2,
STK31, STOML3, SYCP1, TBATA, TBC1D28, TCP11, TEKT1, TEKT4, TEX12, TEX26, TEX44, THAP1, TIMM8AP1, TKTL1, TMEM190, TMEM231, TNP1, TPD52L3, TPPP3, TPTE, TSKS, TSPAN1, TSPYL6, TSSK1B, TSSK2,
TSSK6, TTC29, TTLL10, TTLL9, TUBA4B, TUBB4B, TWNK, UBE2U, UBQLN3, UBXN10, VN1R32P, VWA3B, WDR38, WDR77, WDR87, WFDC2, WFDC6, YY2, ZFP57, ZHX1, ZMYND10, ZNF2, ZNF227, ZNF541
